gga-miR-7467-5p
Gallus gallus, miRDB v6.0

Method: targets predicted by MirTarget, scored from 50 to 100; a score above 80 is most likely real

Predicted targets, score 80 to 90 (1):
FAM174C

Predicted targets, score 90 to 100 (2):
TGFB2, CD4

Transcript models since retired from RefSeq, score 80 or more (3):
XM_015291206, XM_015284947, XM_015277068
